Anetoderma
Homo sapiens, Rat Genome Database disease ontology annotations

Benign DERMATOSIS caused by a loss of dermal ELASTIC TISSUE resulting in localized sac-like areas of flaccid skin. It can be either primary (idiopathic) or secondary to other skin conditions, PENICILLAMINE use, or premature birth.

Identifier: DOID:9006392
Synonyms: Anetodermas; Primary Anetoderma; Primary Anetodermas; Secondary Anetoderma; Secondary Anetodermas
Parent terms: is a connective tissue disease; is a Skin Abnormalities
Evidence codes: IEP expression pattern

Genes annotated directly (2):
- ELN (elastin): IEP PMID:6736354
- TGFB1 (transforming growth factor beta 1): IEP PMID:9274625
